Organism: Homo sapiens
Source: ChEA3 tissue library, colon
Content: genes co-expressed with the factor in samples of this tissue

Co-expressed genes (300):
CT45A9 DAZL MAGEB16 FMR1NB SLC25A3P1 PAGE2 PNMA5 SIAH1P1 CTAG1B DMRTB1 TRIM53CP CT45A3 VCX2 TEX13D EZHIP U82695.5 VCX VCX3A CTAG1A TRIM43B CT45A6 CT45A1 RP11-382F24.1 PAGE5 SSX2
CT45A5 DPPA5 H2AB3 CT45A10 TUBA3E GAGE12J SSU72L4 RP11-402P6.12 MAGEA8 RHOXF1 TSPYL6 PAGE2B TEX13C RFPL4B CT47A7 RBMXL3 TRIM43 SSU72L2 KRT31 FTHL17 GCNA PRAMEF34P FKBP6 RP11-432M8.13 VCX3B
IFNL4 GAGE2E GAGE13 CT47A11 RP11-510M2.4 C6orf15 MAGEA1 CALML5 TATDN2P1 RNF113B MBD3L2 BHLHA9 H3-4 CT45A8 CXorf49 CXorf49B TDRD12 NEFH KRT81 LUZP4 RP11-402P6.15 TRIM43CP GAGE12F GAGE12G PNLDC1
DPEP3 SLC25A31 PRAMEF13 SSX3 SSU72L5 RP11-31H15.2 MKRN4P H2BC1 TDRD9 PPY2P PRSS45P MPC1L RAPSN MEIOB HOMER2P2 TUBA3C FGF4 SAGE1 DDX4 CLEC2L MIR1915HG MBD3L3 RPTN SSX4 SSX4B
PPP4R3C RP1-321E8.5 CTB-25J19.1 RP11-402P6.13 RP11-402P6.9 XAGE1B PRAMEF12 KLK5 TDRD1 SSX1 RP11-432M8.9 AC015922.5 SSU72L1 PRAMEF8 KHDC3L MAEL CT47A10 CT47A2 CT47A3 CT47A4 CT47A5 CT47A8 CT47A9 GCK COX8C
RP11-726G23.10 SNAI1P1 PRR23B ELF5 HOMER2P1 SPTBN2 ENTREP2 PRR35 TGIF2LX SSX9P FAM8A2P FRMD8 MAGEB6 TUBA3D NR5A1 RP11-432M8.17 SSX2B RP13-177J6.3 H2AC1 RP11-709A23.2 RP11-218E15.1 KCNV2 GAGE1 PIWIL2 RHOXF2
C15orf62 ELK2BP NAA11 XAGE1A PLK2 DNAH3 LRRC14B BRDT AP000593.5 CETN1 DCAF4L1 USP26 THEM5 GRHL3 BMP4 RP11-359P18.1 AXIN2 SYCE1 FAM169A KLK7 E2F6P3 KRT85 FAM90A7 PDGFA RP11-294C11.10
TRIM50 CT47B1 TSPEAR H1-1 RP11-775L16.1 CRISPLD2 ANKRD20A9P PTX4 BX072566.1 FOXK1 PDCL2 TRIM53BP TRIM53AP RP13-77O11.8 SSX15P DCAF8L1 DDIT4L SPMIP9 ENC1 NYX KIF26A TRIM49 MSX2 KRT86 RP11-432M8.8
DUX4L27 PRKX KLF18 RP11-241F15.1 MAGEB10 RP3-492P14.2 PRAMEF2 IFNA14 CTC-260E6.12 CR392000.1 ARL2BPP4 COX7B2 TNS3 RP11-21G15.1 EI24P4 SLC9A3P2 CALCB EN1 RP11-219H23.1 GJA10 NXNP1 TKTL1 MTND1P3 LRRC72 PLPPR1
MFAP1P1 RP11-48B3.2 PDIA4 YY1P1 PPP1R8P1 AC104308.2 CYP26C1 KHSRPP1 OR13D1 SPANXN4 RNF17 OXR1 CD109 IFNL4P1 OPN5 EFL1P2 RP11-642E20.2 SSU72L6 SGO1P1 LRP8 SYCP3 MBD3L5 CTD-2312P21.1 MINDY2 LIPK
BRF1 CBX1P3 TRIM60 CYCTP MAGEB6B HEPHL1 RP11-66N5.2 OR1I1 ZNF812P ZNRF3 RP11-359E7.3 OFD1P17 FTH1P25 PRSS50 RP11-317B3.2 NTSR2 ACTN2 KRTAP8-1 RP11-420J11.1 RP11-795H16.2 FSHR POTED RP11-20E23.1 ADSS1 XPC
CTCFL RP11-402J7.2 RP11-4M23.7 RP13-580B18.1 DSC1 RP11-11L12.2 SSX6P CCNB3 BANF2 LINC03043 AC073987.2 CNTNAP4 EGFR RP13-24G8.2 ACTR3BP4 MAGEB3 ARIH2P1 FBXW11P1 RP11-339B21.8 BCL7A RP11-46P12.1 RPL37P4 RP11-191L9.5 RP11-554D14.4 RP11-24M17.3

Transcription factor: TFDP3 (transcription factor Dp family member 3)
